amino acid transport (GO:0006865)
Drosophila melanogaster, FlyEnrichr library GO Biological Process GeneRIF Predicted zscore

Set type: genes predicted for the term from their co-expression with genes already linked to it

Genes (44):
- CoRest (CoRest)
- mod(mdg4) (modifier of mdg4)
- XNP (XNP)
- wls (wntless)
- Uba2 (Ubiquitin-like activating enzyme 2)
- pch2 (pachytene checkpoint 2)
- Cbp80 (cap binding protein 80)
- Cpsf100 (Cleavage and polyadenylation specificity factor 100)
- egg (eggless)
- Art1 (Arginine methyltransferase 1)
- pzg (putzig)
- Prp19 (Pre-RNA processing factor 19)
- betaTub56D (beta-Tubulin at 56D)
- asl (asterless)
- pont (pontin)
- Klp67A (Kinesin-like protein at 67A)
- Cap-D2 (CAP-D2 condensin subunit)
- Snr1 (Snf5-related 1)
- aurB (aurora B)
- Prp40 (pre-mRNA processing factor 40)
- Cdc6 (Cell division cycle 6)
- Tudor-SN (Tudor staphylococcal nuclease)
- Chro (Chromator)
- Apc2 (Adenomatous polyposis coli 2)
- Hel25E (Helicase at 25E)
- atms (antimeros)
- Caf1-55 (Chromatin assembly factor 1, p55 subunit)
- Bub3 (Bub3)
- Ran (Ran)
- rump (rumpelstiltskin)
- rept (reptin)
- gammaTub23C (gamma-Tubulin at 23C)
- Cep135 (Centrosomal protein 135kDa)
- sub (subito)
- glo (glorund)
- Su(var)205 (Suppressor of variegation 205)
- Sce (Sex combs extra)
- pnut (peanut)
- HDAC1 (Histone deacetylase 1)
- Top2 (Topoisomerase 2)
- Incenp (Inner centromere protein)
- HDAC3 (Histone deacetylase 3)
- Gen (XPG-like endonuclease)
- ebi (ebi)
